Pathway: C-MYB transcription factor network
Species: Mus musculus
Database: NCI-Nature Pathway Interaction Database, Enrichment Map gene sets
Note: members projected from human orthologs

Genes (81):
- Ca1 (carbonic anhydrase 1)
- Ppp3ca (protein phosphatase 3, catalytic subunit, alpha isoform)
- Map3k7 (mitogen-activated protein kinase kinase kinase 7)
- Rag2 (recombination activating gene 2)
- Pax5 (paired box 5)
- Ppid (peptidylprolyl isomerase D (cyclophilin D))
- Nras (Nras proto-oncogene, GTPase)
- Csf1r (colony stimulating factor 1 receptor)
- Tab1 (TGF-beta activated kinase 1/MAP3K7 binding protein 1)
- Mpo (myeloperoxidase)
- Elane (elastase, neutrophil expressed)
- Cd4 (CD4 antigen)
- Adora2b (adenosine A2b receptor)
- Bcl2 (B cell leukemia/lymphoma 2)
- Ptgs2 (prostaglandin-endoperoxide synthase 2)
- Ski (ski proto-oncogene)
- Myf6 (myogenic factor 6)
- Spi1 (Spi-1 proto-oncogene)
- Cdkn1b (cyclin dependent kinase inhibitor 1B)
- Ada (adenosine deaminase)
- Casp6 (caspase 6)
- Ube2i (ubiquitin-conjugating enzyme E2I)
- Cebpa (CCAAT/enhancer binding protein alpha)
- Cdk6 (cyclin dependent kinase 6)
- Anpep (alanyl aminopeptidase, membrane)
- Kras (Kras proto-oncogene, GTPase)
- Sin3a (SIN3 transcription regulator family member A)
- Gstm2 (glutathione S-transferase, mu 2)
- Ccna1 (cyclin A1)
- Tfec (transcription factor EC)
- Hspa8 (heat shock protein family A (Hsp70) member 8)
- Cebpb (CCAAT/enhancer binding protein beta)
- Hes1 (hes family bHLH transcription factor 1)
- Ets2 (Ets proto-oncogene 2, transcription factor)
- Slc25a3 (solute carrier family 25 (mitochondrial carrier, phosphate carrier), member 3)
- Ets1 (Ets proto-oncogene 1, transcription factor)
- Gata3 (GATA binding protein 3)
- Tab2 (TGF-beta activated kinase 1/MAP3K7 binding protein 2)
- Clta (clathrin light chain A)
- Zfhx3 (zinc finger homeobox 3)
- Birc3 (baculoviral IAP repeat-containing 3)
- Ptcra (pre T cell antigen receptor alpha)
- Myb (Myb proto-oncogene, transcription factor)
- Prtn3 (proteinase 3)
- Copa (coatomer protein complex subunit alpha)
- Mad1l1 (MAD1 mitotic arrest deficient 1-like 1)
- Snd1 (staphylococcal nuclease and tudor domain containing 1)
- H2az1 (H2A.Z variant histone 1)
- Gata1 (GATA binding protein 1)
- Wnt1 (WNT family member 1)
- Ncor1 (nuclear receptor co-repressor 1)
- Kitl (kit ligand)
- Cbx4 (chromobox 4)
- Pias3 (protein inhibitor of activated STAT 3)
- Yeats4 (YEATS domain containing 4)
- Pim1 (Pim1, proto-oncogene, serine/threonine kinase)
- Myc (Myc proto-oncogene, bHLH transcription factor)
- Mcm4 (minichromosome maintenance complex component 4)
- Lect2 (leukocyte cell-derived chemotaxin 2)
- Zfpm1 (zinc finger protein, multitype 1)
- Mat2a (methionine adenosyltransferase 2A)
- Sp1 (trans-acting transcription factor 1)
- Cdkn1a (cyclin dependent kinase inhibitor 1A)
- Trim28 (tripartite motif-containing 28)
- Nlk (nemo like kinase)
- Ep300 (E1A binding protein p300)
- Hipk2 (homeodomain interacting protein kinase 2)
- Ccnd1 (cyclin D1)
- Iqgap1 (IQ motif containing GTPase activating protein 1)
- Myod1 (myogenic differentiation 1)
- Cd34 (CD34 antigen)
- Hras (Hras proto-oncogene, GTPase)
- Atp2b1 (ATPase, Ca++ transporting, plasma membrane 1)
- Crebbp (CREB binding protein)
- Lef1 (lymphoid enhancer binding factor 1)
- Cdkn2a (cyclin dependent kinase inhibitor 2A)
- Cebpd (CCAAT/enhancer binding protein delta)
- Col1a2 (collagen, type I, alpha 2)
- Kit (Kit proto-oncogene receptor tyrosine kinase)
- Smarca2 (SWI/SNF related BAF chromatin remodeling complex subunit ATPase 2)
- Maf (MAF bZIP transcription factor)
